Organism: Mus musculus
Source: miEAA, miRWalk GO mature

microRNAs (9):
mmu-miR-324-3p, mmu-miR-205-5p, mmu-miR-145a-5p, mmu-miR-301b-3p, mmu-miR-19b-3p, mmu-miR-30e-5p, mmu-miR-24-3p, mmu-miR-7b-5p, mmu-miR-9-5p

microRNA set: GO0002028 regulation of sodium ion transport
